Organism: Homo sapiens
Source: DisGeNET, all sources
Class: Disease or Syndrome

Score 0.3 or more (4):
- NOS1 (nitric oxide synthase 1)
- NPPA (natriuretic peptide A)
- TTPA (alpha tocopherol transfer protein)
- TRPV4 (transient receptor potential cation channel subfamily V member 4)

Score 0.1 to 0.3 (4):
ESR1 ESR2 GFAP VIM

Disease: Urination Disorders
UMLS: C0042035
